# Warsaw breakage syndrome

Organism: Rattus norvegicus
Source: Rat Genome Database disease ontology annotations
Evidence codes: ISO sequence orthology

A syndrome mainly characterized by severe congenital microcephaly, growth restriction, and sensorineural hearing loss due to cochlear hypoplasia and that has material basis in homozygous or compound heterozygous mutation in the DDX11 gene on chromosome 12p11.

Genes annotated directly (1):
- Ddx11 (DEAD/H-box helicase 11): ISO from OMIM; ISO from ClinVar PMID:16199547

Identifier: DOID:0060535
Synonyms: WABS
Parent terms: is a autosomal recessive disease; is a syndrome; is a Chromosome Breakage
